Disease: Fibrinogen Deficiency
Species: Homo sapiens
Database: DisGeNET, all sources
UMLS: C4316812
Class: Disease or Syndrome

Score 0.3 or more (5):
FGG, FGB, FGA, CFI, ABCB11

Score 0.1 to 0.3 (30):
CFH, CD46, AHCY, ANK1, XIAP, EPB42, NPM1, NUMA1, PML, PRF1, PRKAR1A, RARA, SLC4A1, SPTA1, SPTB, STAT3, STAT5B, ZBTB16, STX11, SLC7A7, GNA14, BCOR, NGLY1, NABP1, TBL1XR1,
FIP1L1, HAVCR2, UNC13D, IRF2BP2, HELLPAR

Score below 0.1, mostly text-mined (21):
COX8A, F3, F10, PLG, ALB, EGR1, F2, FANCB, PLAT, PLAU, TAT, TBCD, VWF, RHOF, PCID2, OTOR, ASRGL1, RNF34, FAM110A, ASPG, LINC01194
